Relations of Homo sapiens KIF20B in MSigDB transcription factor motif sets, through Pathway Commons

KIF20B has its expression controlled by FOXO4; SOX5; SOX9; SP1.